Gene list: Opioid Use Disorder
Species: Homo sapiens
Database: Harmonizome dataset DisGeNET Gene-Disease Associations
Link: https://www.disgenet.org/browser/0/1/0/C4324621
Set type: disease
Association: gene-disease associations curated from genetic association studies
Measurement: genetic association by data aggregation from genome-wide association and other genetic association studies

Genes (21):
- ACAD8 (acyl-CoA dehydrogenase family member 8)
- ACAT1 (acetyl-CoA acetyltransferase 1)
- AICDA (activation induced cytidine deaminase)
- BCHE (butyrylcholinesterase)
- BDNF (brain derived neurotrophic factor)
- C1QL1 (complement C1q like 1)
- CLMP (CXADR like cell adhesion molecule)
- COMMD3 (COMM domain containing 3)
- CRH (corticotropin releasing hormone)
- DAPK3 (death associated protein kinase 3)
- DDX53 (DEAD-box helicase 53)
- GAL (galanin and GMAP prepropeptide)
- GCG (glucagon)
- HCRT (hypocretin neuropeptide precursor)
- IL10 (interleukin 10)
- IL6 (interleukin 6)
- LGALS1 (galectin 1)
- MAT1A (methionine adenosyltransferase 1A)
- MET (MET proto-oncogene, receptor tyrosine kinase)
- OPRM1 (opioid receptor mu 1)
- ZGPAT (zinc finger CCCH-type and G-patch domain containing)
